Gene set: thiol-dependent ubiquitinyl hydrolase activity (GO:0036459)
Species: Drosophila melanogaster
Database: FlyEnrichr library GO Molecular Function 2018
Set type: genes annotated to a Gene Ontology molecular function

Genes (38):
ALiX, caly, CG2224, CG3251, CG4968, CG7857, CYLD, Duba, DUBAI, eIF3f1, eIF3f2, faf, Josd, not, otu, puf, Rpn11, scny, trbd, Uch, Uch-L5, Uch-L5R, Usp1, Usp10, Usp12-46,
Usp14, Usp15-31, Usp16-45, Usp2, Usp20-33, Usp30, Usp32, Usp39, Usp47, Usp5, Usp7, Usp8, Yod1
